Gene list: GOCC_DENSE_FIBRILLAR_COMPONENT
Species: Mus musculus
Database: MSigDB 2026.2.Mm, GO cellular component
Description: dense fibrillar component
Exact source: GO:0001651

Members (7):
- Fbl (fibrillarin)
- Vdr (vitamin D (1,25-dihydroxyvitamin D3) receptor)
- Top1 (topoisomerase (DNA) I)
- Ncl
- Snu13 (SNU13 homolog, small nuclear ribonucleoprotein (U4/U6.U5))
- Gar1 (GAR1 ribonucleoprotein)
- Ctcf (CCCTC-binding factor)
